# Familial Acne Inversa 2

Organism: Homo sapiens
Source: Rat Genome Database disease ontology annotations
Evidence codes: IAGP association of genotype and phenotype

Genes annotated directly (1):
- PSENEN (presenilin enhancer, gamma-secretase subunit): IAGP from ClinVar; IAGP from OMIM; IAGP from ClinVar PMID:20929727; 1 more

Identifier: DOID:9001644
Synonyms: ACNINV2; familial acne inversa 2, with or without Dowling-Degos disease
Parent terms: is a Familial Hidradenitis Suppurativa
